# GW560459

Organism: Homo sapiens
Source: Probes & Drugs

Targets (6):
- CSNK1D (casein kinase 1 delta): inhibitor; biochemical pActivity 5.93
- MAPK14 (mitogen-activated protein kinase 14): inhibitor; biochemical pActivity 6.07
- MAPKAPK2 (MAPK activated protein kinase 2): inhibitor; biochemical pActivity 6.41
- RPS6KA1 (ribosomal protein S6 kinase A1): inhibitor; biochemical pActivity 5.88
- RPS6KA6 (ribosomal protein S6 kinase A6): inhibitor
- TGFBR1 (transforming growth factor beta receptor 1): biochemical pActivity 5.9; cellular pActivity 5.18
